Organism: Homo sapiens
Source: Harmonizome dataset InterPro Predicted Protein Domain Annotations
Set type: protein domain
Association: protein-protein domain associations by sequence similarity to domain signatures
Measurement: association by computational motif search

Genes (8):
E2F1, E2F2, E2F3, E2F4, E2F5, E2F6, E2F7, E2F8

Set: E2F Family
Link: https://www.ebi.ac.uk/interpro/entry/IPR015633
